uc.339
Homo sapiens, LncTarD

Positively regulated targets (1):
- CCNE2 (cyclin E2): Non-small cell lung cancer, ceRNA(miR-339-3p;miR-663b-3p;miR-95-5p), cell growth(+);cell migration(+);tumorigenesis(+); PMID 29180617
